Organism: Mus musculus
Source: Gene Ontology annotations
Aspect: biological process
Evidence codes: IDA direct assay; IEA electronic annotation; IMP mutant phenotype; ISO sequence orthology

Genes annotated directly (7):
- Akt1 (Akt serine/threonine kinase 1): acts upstream of or within, ISO
- Lrch4 (leucine-rich repeats and calponin homology (CH) domain containing 4): involved in, IDA (part of macrophage) PMID:16449650
- Ywhae (tyrosine 3-monooxygenase/tryptophan 5-monooxygenase activation protein, epsilon polypeptide): acts upstream of or within, ISO
- Pik3ap1 (phosphoinositide-3-kinase adaptor protein 1): involved in, IMP PMID:20728433
- Hsp90b1 (heat shock protein 90, beta (Grp94), member 1): involved in, IEA
- Gdi1 (GDP dissociation inhibitor 1): involved in, IEA; ISO
- Rnf115 (ring finger protein 115): acts upstream of or within, ISO

Further genes annotated to more specific terms (1):
Ccdc134

GO term: positive regulation of toll-like receptor signaling pathway
Any process that activates or increases the frequency, rate, or extent of toll-like receptor signaling pathway.
Identifier: GO:0034123
Synonyms: positive regulation of TLR signaling pathway; positive regulation of toll-like receptor signalling pathway
Parent terms: is a regulation of toll-like receptor signaling pathway; is a positive regulation of pattern recognition receptor signaling pathway
Regulates: positively regulates toll-like receptor signaling pathway
Child terms with annotated genes: positive regulation of MyD88-dependent toll-like receptor signaling pathway (1)
